Transcription factor: CREB3L1 (cAMP responsive element binding protein 3 like 1) (part 3 of 3)
Species: Homo sapiens
Database: TFLink, small- and large-scale evidence

Targets, continued:
ZNHIT3, ZNHIT6, ZNRD2, ZNRF2, ZNRF3, ZPR1, ZRANB2, ZRANB3, ZRSR2, ZSCAN12, ZSCAN18, ZSCAN2, ZSCAN20, ZSCAN21, ZSCAN22, ZSCAN23, ZSCAN25, ZSCAN26, ZSCAN29, ZSCAN30, ZSCAN32, ZSCAN5A, ZSWIM3, ZSWIM7, ZSWIM8,
ZSWIM9, ZW10, ZWILCH, ZYX, ZZEF1, ZZZ3
